SETD5 (Homo sapiens): relations recorded in curated interaction databases

SETD5 interacts with BRD3 (BioGRID) [PMID 31753913]; BRD4 (BioGRID) [PMID 30554943]; CALCOCO2 (IntAct/BioGRID) [PMID 32296183]; CCDC85B (IntAct/BioGRID/HPRD) [PMID 16189514]; CEP70 (IntAct/BioGRID) [PMID 25416956]; CIT (BioGRID) [PMID 31586073]; DPPA2 (IntAct/BioGRID/HPRD) [PMID 16189514]; ESR1 (IntAct/BioGRID) [PMID 31527615]; FBLN5 (BioGRID) [PMID 33961781]; FTL (BioGRID) [PMID 33961781]; HNRNPL (BioGRID) [PMID 28611215]; KRT40 (IntAct/BioGRID) [PMID 25416956]; LDOC1 (IntAct/BioGRID) [PMID 19060904]; MTUS2 (IntAct/BioGRID) [PMID 25416956, 29892012]; NAGK (IntAct/BioGRID) [PMID 28514442, 33961781]; NXF1 (BioGRID) [PMID 22658674]; PIPSL (BioGRID) [PMID 33961781]; PLEKHG4 (IntAct/BioGRID) [PMID 32296183]; PRMT2 (IntAct/BioGRID) [PMID 26186194, 28514442, 33961781]; PRR20A (BioGRID) [PMID 28514442, 33961781]; PRR20B (BioGRID) [PMID 28514442, 33961781]; PRR20C (BioGRID) [PMID 28514442, 33961781]; PRR20D (BioGRID) [PMID 28514442, 33961781]; PRR20E (IntAct/BioGRID) [PMID 28514442, 33961781]; RIGI (BioGRID) [PMID 32513696].
SETD5 interacts with RMND5B (IntAct/BioGRID) [PMID 27173435]; SKAP1 (IntAct/BioGRID) [PMID 26186194, 28514442, 33961781]; SORBS3 (IntAct/BioGRID) [PMID 32296183]; SPAG16 (IntAct/BioGRID) [PMID 27173435]; SSRP1 (BioGRID) [PMID 35271311]; SUPT5H (BioGRID) [PMID 29395067]; TOP3B (BioGRID) [PMID 35748872]; TP53BP2 (BioGRID) [PMID 32296183]; TRAF2 (IntAct/BioGRID/HPRD) [PMID 16189514]; VRK1 (BioGRID) [PMID 28927264]; YTHDC1 (BioGRID) [PMID 34048709].